Organism: Homo sapiens
Source: miEAA, miRTarBase mature

microRNAs (11):
- hsa-miR-1911-3p
- hsa-miR-212-5p
- hsa-miR-361-5p
- hsa-miR-4269
- hsa-miR-4645-5p
- hsa-miR-4673
- hsa-miR-4733-3p
- hsa-miR-4743-5p
- hsa-miR-5582-5p
- hsa-miR-6715b-5p
- hsa-miR-6722-5p

microRNA set: TEDC1
